Organism: Homo sapiens
Source: miEAA, GO Annotations indirect mature

microRNAs (60):
hsa-let-7b-5p hsa-let-7f-5p hsa-miR-100-3p hsa-miR-10a-5p hsa-miR-122b-5p hsa-miR-1267 hsa-miR-1277-5p hsa-miR-129-1-3p hsa-miR-129-2-3p hsa-miR-142-3p hsa-miR-15a-5p hsa-miR-15b-5p hsa-miR-16-5p hsa-miR-186-5p hsa-miR-190a-3p hsa-miR-195-5p hsa-miR-19a-3p hsa-miR-19b-3p hsa-miR-297 hsa-miR-30c-5p hsa-miR-3177-5p hsa-miR-320a-3p hsa-miR-320b hsa-miR-320c hsa-miR-320d
hsa-miR-3613-3p hsa-miR-367-5p hsa-miR-3924 hsa-miR-424-5p hsa-miR-4255 hsa-miR-4429 hsa-miR-4432 hsa-miR-4524a-5p hsa-miR-4524b-5p hsa-miR-4687-5p hsa-miR-4777-3p hsa-miR-4789-3p hsa-miR-493-5p hsa-miR-494-3p hsa-miR-497-5p hsa-miR-499a-5p hsa-miR-5011-5p hsa-miR-503-5p hsa-miR-505-3p hsa-miR-510-3p hsa-miR-511-3p hsa-miR-545-3p hsa-miR-548p hsa-miR-5580-3p hsa-miR-567
hsa-miR-605-5p hsa-miR-646 hsa-miR-6779-3p hsa-miR-6838-5p hsa-miR-6867-5p hsa-miR-766-3p hsa-miR-8087 hsa-miR-9-3p hsa-miR-96-3p hsa-miR-98-5p

microRNA set: 3-sulfino-L-alanine: proton, glutamate antiporter activity (GO:0000514)
